# decreased renal vascular resistance

Organism: Mus musculus
Source: Mouse Genome Informatics, Mammalian Phenotype annotations of single-gene genotypes

less than the normal force opposing blood flow in the kidney blood vessels

Genes whose perturbation gives this phenotype (2):
- Cybb (cytochrome b-245, beta polypeptide): Cybb<tm1Din>/Y PMID:14718366
- Ptger3 (prostaglandin E receptor 3 (subtype EP3)): Ptger3<tm1Cof>/Ptger3<tm1Cof> PMID:11123248

Identifier: MP:0005530
Synonyms: reduced renal vascular resistance
Parent terms: is a abnormal renal vascular resistance
